GO term: glial cell-derived neurotrophic factor receptor signaling pathway
Organism: Homo sapiens
Source: Gene Ontology annotations
Aspect: biological process
Evidence codes: IBA biological aspect of ancestor; IDA direct assay; IEA electronic annotation; ISS sequence or structural similarity
The series of molecular signals initiated by a ligand binding to a glial cell-derived neurotrophic factor receptor.
Identifier: GO:0035860
Synonyms: GDNF receptor signaling pathway; glial cell derived neurotrophic factor receptor signaling pathway; glial cell line-derived neurotrophic factor receptor signalling pathway; glial cell-derived neurotrophic factor receptor signalling pathway
Parent terms: is a cell surface receptor protein tyrosine kinase signaling pathway
Child terms with annotated genes: GDF15-GFRAL signaling pathway (3)

Genes annotated directly (11):
- GDNF (glial cell derived neurotrophic factor): involved in, IDA PMID:25242331; IDA PMID:31535977; IBA
- SULF1 (sulfatase 1): involved in, ISS; IEA
- PSPN (persephin): involved in, IDA PMID:11116144; IBA
- RET (ret proto-oncogene): involved in, IDA PMID:24560924; IDA PMID:25242331; IDA PMID:28953886; IDA (part of glial cell-derived neurotrophic factor receptor signaling pathway) PMID:31535977
- GFRA2 (GDNF family receptor alpha 2): involved in, IDA PMID:29414779; IDA PMID:31535977
- SULF2 (sulfatase 2): involved in, ISS; IEA
- ARTN (artemin): involved in, IDA PMID:31535977; IBA
- GFRA1 (GDNF family receptor alpha 1): involved in, IDA PMID:31535977; IEA
- NRTN (neurturin): involved in, IDA PMID:29414779; IDA PMID:31535977; IBA; IEA
- GFRA4 (GDNF family receptor alpha 4): involved in, IDA PMID:11116144
- GFRA3 (GDNF family receptor alpha 3): involved in, IDA PMID:31535977

Further genes annotated to more specific terms (2):
GDF15 GFRAL
